RNA nuclease activity
Mus musculus, Gene Ontology annotations

Catalysis of the cleavage of phosphodiester bonds in chains of RNA.

Identifier: GO:0004540
Synonyms: ribonuclease activity
Parent terms: is a nuclease activity; is a catalytic activity, acting on RNA
Child terms with annotated genes: RNA endonuclease activity (87); RNA exonuclease activity (37); tRNA-specific ribonuclease activity (38); double-stranded RNA-specific ribonuclease activity (3)
Aspect: molecular function
Evidence codes: IBA biological aspect of ancestor; IDA direct assay; IEA electronic annotation; IKR key residues; IMP mutant phenotype; ISO sequence orthology; ISS sequence or structural similarity

Genes annotated directly (13):
- Ang (angiogenin, ribonuclease, RNase A family, 5): enables, IDA PMID:23170778; IDA PMID:8448182; ISS; IBA; 2 more
- Ang2 (angiogenin, ribonuclease A family, member 2): enables, IDA PMID:23170778; IBA; IEA; ISO
- Ang3 (angiogenin, ribonuclease A family, member 3): enables, IDA PMID:23170778; IBA; IEA; ISO
- Ang4 (angiogenin, ribonuclease A family, member 4): enables, IMP PMID:17279775; IBA; IEA; ISO
- Ang5 (angiogenin, ribonuclease A family, member 5): enables, IBA; IEA; ISO
- Ang6 (angiogenin, ribonuclease A family, member 6): enables, IBA; IEA; ISO
- Dis3l2 (DIS3 like 3'-5' exoribonuclease 2): enables, IEA; ISS; ISO
- Ear10 (eosinophil-associated, ribonuclease A family, member 10): enables, IDA PMID:11331942; IBA; ISO; ISS PMID:11331942
- Ear6 (eosinophil-associated, ribonuclease A family, member 6): enables, IDA PMID:11331942; IBA; ISO; ISS PMID:11331942
- N4bp1 (NEDD4 binding protein 1): enables, ISS; IBA; IEA; ISO
- Rnase2a (ribonuclease, RNase A family, 2A (liver, eosinophil-derived neurotoxin)): enables, ISO; ISS PMID:11331942
- Rnasel (ribonuclease L (2', 5'-oligoisoadenylate synthetase-dependent)): enables, IEA; IBA; ISO
- Zc3h12a (zinc finger CCCH type containing 12A): enables, IEA; ISO

Genes annotated directly: enables, IBA; ISO (9):
Rnase4 Rnase1 Rnase6 Ear4 Ear2 Ear1 Ear14 Ear3 Rnase2b

Genes annotated directly: enables, ISO (7):
Slfn4 Slfn3 Slfn1 Rnaset2a Slfn2 Samhd1 Rnaset2b

Genes annotated directly: enables, IEA (6):
- Dis3 (DIS3 homolog, exosome endoribonuclease and 3'-5' exoribonuclease)
- Dis3l (DIS3 like exosome 3'-5' exoribonuclease)
- Ern1 (endoplasmic reticulum to nucleus signalling 1)
- Ern2 (endoplasmic reticulum to nucleus signalling 2)
- Helz2 (helicase with zinc finger 2, transcriptional coactivator)
- Marf1 (meiosis regulator and mRNA stability 1)

Shown not to apply (6):
- Rnase10 (ribonuclease, RNase A family, 10 (non-active)): enables, IKR PMID:15676279; IBA
- Rnase11 (ribonuclease, RNase A family, 11 (non-active)): enables, IKR PMID:15676279; IBA
- Rnase12 (ribonuclease, RNase A family, 12 (non-active)): enables, IKR PMID:15676279; IBA
- Rnase13 (ribonuclease, RNase A family, 13 (non-active)): enables, IKR PMID:15676279; IBA
- Rnase9 (ribonuclease, RNase A family, 9 (non-active)): enables, IKR PMID:15676279; IBA
- Samhd1 : enables, ISS

Further genes annotated to more specific terms (110):
- Ago2 (argonaute RISC catalytic subunit 2)
- Ago3 (argonaute RISC catalytic subunit 3)
- Ago4 (argonaute RISC catalytic subunit 4)
- Ankzf1 (ankyrin repeat and zinc finger domain containing 1)
- Apex1 (apurinic/apyrimidinic endonuclease 1)
- Cnot1 (CCR4-NOT transcription complex, subunit 1)
- Cnot2 (CCR4-NOT transcription complex, subunit 2)
- Cnot6 (CCR4-NOT transcription complex, subunit 6)
- Cnot6l (CCR4-NOT transcription complex, subunit 6-like)
- Cnot7 (CCR4-NOT transcription complex, subunit 7)
- Cnot8 (CCR4-NOT transcription complex, subunit 8)
- Cpsf3 (cleavage and polyadenylation specificity factor 3)
- Dbr1 (debranching RNA lariats 1)
- Dcp2 (decapping mRNA 2)
- Dicer1 (dicer 1, ribonuclease type III)
- Drosha (drosha, ribonuclease type III)
- Elac1 (elaC ribonuclease Z 1)
- Elac2 (elaC ribonuclease Z 2)
- Endog (endonuclease G)
- Endou (endonuclease, polyU-specific)
- Endov (endonuclease V)
- Eri1 (exoribonuclease 1)
- Eri2 (exoribonuclease 2)
- Eri3 (exoribonuclease 3)
- Exd2 (exonuclease 3'-5' domain containing 2)
- Exog (exo/endonuclease G)
- Exosc10 (exosome component 10)
- Fastkd5 (FAST kinase domains 5)
- Fen1 (flap structure specific endonuclease 1)
- Gm22811
- Gm22902
- Gm23916
- Gm23984
- Gm24687
- Gm24885
- Gm24943
- Gm25043
- Gm25661
- Gm25694
- Gm25863
- Gm26174
- Gm26351
- Gm26464
- Ints11 (integrator complex subunit 11)
- Isg20 (interferon-stimulated protein)
- Isg20l2 (interferon stimulated exonuclease gene 20-like 2)
- Khnyn (KH and NYN domain containing)
- Lactb2 (lactamase, beta 2)
- Las1l (LAS1-like (S. cerevisiae))
- Mblac1 (metallo-beta-lactamase domain containing 1)
- Mrpl44 (mitochondrial ribosomal protein L44)
- Myg1 (melanocyte proliferating gene 1)
- Nob1 (NIN1/RPN12 binding protein 1 homolog)
- Noct (nocturnin)
- Nudt12 (nudix hydrolase 12)
- Nudt16 (nudix hydrolase 16)
- Nudt16l2 (nudix hydrolase 16 like 2)
- Nynrin (NYN domain and retroviral integrase containing)
- Pan2 (PAN2 poly(A) specific ribonuclease subunit)
- Pan3 (PAN3 poly(A) specific ribonuclease subunit)
- Parn (poly(A)-specific ribonuclease (deadenylation nuclease))
- Pde12 (phosphodiesterase 12)
- Piwil1 (piwi-like RNA-mediated gene silencing 1)
- Piwil2 (piwi-like RNA-mediated gene silencing 2)
- Pld3 (phospholipase D family member 3)
- Pld4 (phospholipase D family member 4)
- Pld6 (phospholipase D family member 6)
- Pnldc1 (poly(A)-specific ribonuclease (PARN)-like domain containing 1)
- Pnpt1 (polyribonucleotide nucleotidyltransferase 1)
- Polrmt (polymerase (RNA) mitochondrial (DNA directed))
- Pop1 (processing of precursor 1, ribonuclease P/MRP family, (S. cerevisiae))
- Pop4 (processing of precursor 4, ribonuclease P/MRP family, (S. cerevisiae))
- Pop5 (processing of precursor 5, ribonuclease P/MRP family (S. cerevisiae))
- Pop7 (processing of precursor 7, ribonuclease P family, (S. cerevisiae))
- Ppp1r8 (protein phosphatase 1, regulatory subunit 8)
- Prorp (protein only RNase P catalytic subunit)
- Rcl1 (RNA terminal phosphate cyclase-like 1)
- Rexo2 (RNA exonuclease 2)
- Rida (reactive intermediate imine deaminase A homolog)
- Rmrp (RNA component of mitochondrial RNAase P)
- Rnaseh1 (ribonuclease H1)
- Rnaseh2a (ribonuclease H2, large subunit)
- Rnasek (ribonuclease, RNase K)
- Rpp14 (ribonuclease P 14 subunit)
- Rpp21 (ribonuclease P 21 subunit)
- Rpp25 (ribonuclease P/MRP 25 subunit)
- Rpp30 (ribonuclease P/MRP 30 subunit)
- Rpp38 (ribonuclease P/MRP 38 subunit)
- Rpp40 (ribonuclease P 40 subunit)
- Rpph1 (ribonuclease P RNA component H1)
- Rprl2 (ribonuclease P RNA-like 2)
- Rprl3 (ribonuclease P RNA-like 3)
- Slfn14 (schlafen 14)
- Slfn8 (schlafen 8)
- Slfn9 (schlafen 9)
- Smg6 (SMG6 nonsense mediated mRNA decay factor)
- Snd1 (staphylococcal nuclease and tudor domain containing 1)
- Supv3l1 (suppressor of var1, 3-like 1 (S. cerevisiae))
- Swt1 (SWT1 RNA endoribonuclease homolog (S. cerevisiae))
- Toe1 (target of EGR1, member 1 (nuclear))
- Tsen2 (tRNA splicing endonuclease subunit 2)
- Tsen34 (tRNA splicing endonuclease subunit 34)
- Tsnax (translin-associated factor X)
- Usb1 (U6 snRNA biogenesis 1)
- Xrn1 (5'-3' exoribonuclease 1)
- Xrn2 (5'-3' exoribonuclease 2)
- Ybey (ybeY metallopeptidase)
- Zc3h12b (zinc finger CCCH-type containing 12B)
- Zc3h12c (zinc finger CCCH type containing 12C)
- Zc3h12d (zinc finger CCCH type containing 12D)
